Organism: Caenorhabditis elegans
Source: WormBase development annotations

Genes expressed at this stage: WBPaper00040986 (56):
- alr-1 (Homeobox ARX homolog alr-1)
- ama-1 (DNA-directed RNA polymerase II subunit RPB1)
- attf-4 (AT hook-containing protein attf-4)
- C25D7.10 (TPT domain-containing protein)
- C50F7.5 (Basic proline-rich protein)
- cdc-5L (Cell division cycle 5-like protein)
- ceh-16 (Homeobox protein engrailed-like ceh-16)
- ceh-21 (Homeobox protein ceh-21)
- ceh-41 (Homeobox domain-containing protein)
- ceh-43 (Homeobox domain-containing protein;Homeobox protein ceh-43)
- ceh-6 (Homeobox protein ceh-6)
- cep-1 (Transcription factor cep-1)
- cnd-1 (Neurogenic differentiation factor 1)
- dhhc-10 (Palmitoyltransferase)
- die-1 (C2H2-type domain-containing protein)
- dsl-1 (Delta-like protein dsl-1)
- egl-27 (Egg-laying defective protein 27;GATA-type domain-containing protein)
- egl-5 (Homeobox protein egl-5)
- elt-1 (GATA-type domain-containing protein;Transcription factor elt-1)
- elt-6 (Transcription factor elt-6)
- eor-1 (C2H2-type domain-containing protein;Zinc finger protein)
- F21D5.9 (C2H2-type domain-containing protein)
- fkh-4 (Forkhead box protein fkh-4)
- gadr-1 (pseudo)
- ges-1 (Gut esterase 1)
- glp-1 (glp-1/Notch intracellular domain)
- lin-26 (Transcription factor lin-26)
- lin-39 (Homeobox protein lin-39)
- lsy-27 (Zinc finger protein lsy-27)
- mab-5 (Homeobox protein mab-5)
- madf-10 (MADF domain-containing protein)
- mnm-2 (Zinc finger protein mnm-2)
- moe-3 (CCCH-type zinc finger protein moe-3)
- myrf-2 (Myelin regulatory factor homolog 2, N-terminal)
- nfyb-1 (Nuclear transcription factor Y subunit nfyb-1)
- nhr-171 (Nuclear receptor domain-containing protein)
- nhr-23 (Nuclear hormone receptor family member nhr-23)
- nhr-25 (Nuclear hormone receptor family member nhr-25)
- nhr-49 (NR LBD domain-containing protein;Nuclear hormone receptor family member nhr-49)
- nhr-68 (NR LBD domain-containing protein;Nuclear hormone receptor family member nhr-68)
- nhr-69 (Nuclear hormone receptor family member nhr-69)
- pal-1 (Homeobox protein pal-1)
- pgp-3 (Multidrug resistance protein pgp-3)
- pha-4 (Defective pharyngeal development protein 4)
- R144.3 (C2H2-type domain-containing protein)
- rad-54.L2 (Helicase ARIP4;Helicase ATP-binding domain-containing protein)
- rbm-26 (C3H1-type domain-containing protein;RRM domain-containing protein)
- saeg-2 (Suppressor of activated egl-4 protein 2)
- sdz-28 (BTB domain-containing protein)
- sup-37 (C2H2-type domain-containing protein)
- swsn-7 (ARID domain-containing protein;SWI/SNF chromatin remodeling complex subunit swsn-7)
- tbx-8 (T-box transcription factor tbx-8)
- tps-2 (Alpha,alpha-trehalose-phosphate synthase;Trehalose-6-phosphate phosphatase C-terminal domain-containing protein)
- ttx-3 (LIM/homeobox protein ttx-3)
- unc-130 (Forkhead box protein unc-130)
- zip-8 (bZIP transcription factor 8)

Life stage: 496 min post first-cleavage Ce
The time period encompassing the 496th minute post first cleavage at 20 Centigrade with respect to Sulston's lineage tree.
Identifier: WBls:0000607
Parent terms: is a occurrent; is a C. elegans life stage occurring during 2-fold embryo; part of 2-fold embryo Ce
